HOPX (Homo sapiens): relations recorded in curated interaction databases

HOPX interacts with BUB1B (BioGRID) [PMID 23345399]; EPC1 (BioGRID) [PMID 17192267]; HDAC2 (BioGRID/HPRD) [PMID 12975471]; HOXB9 (IntAct/BioGRID) [PMID 20211142]; HSP90AA1 (BioGRID) [PMID 22824801, 24556685, 33571422]; HSPA4 (BioGRID) [PMID 22824801]; INTS13 (IntAct/BioGRID) [PMID 28514442]; PICK1 (IntAct/BioGRID) [PMID 32296183]; PTGER4 (IntAct/BioGRID) [PMID 28298427]; S100A2 (BioGRID) [PMID 24556685]; SRF (HPRD) [PMID 12297045]; TCF12 (IntAct/BioGRID) [PMID 25416956]; TLX3 (IntAct/BioGRID) [PMID 20211142]; ZSCAN1 (IntAct/BioGRID) [PMID 20211142].